FBXL8
Homo sapiens, miEAA, miRTarBase mature

microRNAs (4):
hsa-miR-3191-3p, hsa-miR-335-5p, hsa-miR-877-5p, hsa-miR-92b-5p
